cellular response to nitrogen starvation
Danio rerio, Gene Ontology annotations

Any process that results in a change in state or activity of a cell (in terms of movement, secretion, enzyme production, gene expression, etc.) as a result of deprivation of nitrogen.

Identifier: GO:0006995
Parent terms: is a cellular response to starvation; is a cellular response to nitrogen levels
Aspect: biological process
Evidence codes: IBA biological aspect of ancestor

Genes annotated directly (3):
- atg5 (ATG5 autophagy related 5 homolog (S. cerevisiae)): involved in, IBA
- becn1 (beclin 1, autophagy related): involved in, IBA
- gabarapa (GABA type A receptor-associated protein a): involved in, IBA
